# regulation of microtubule-based movement (GO:0060632)

Organism: Homo sapiens
Source: miEAA, GO Annotations indirect mature

microRNAs (18):
- hsa-miR-181a-5p
- hsa-miR-216b-3p
- hsa-miR-22-3p
- hsa-miR-3117-5p
- hsa-miR-329-3p
- hsa-miR-335-5p
- hsa-miR-34b-3p
- hsa-miR-3614-5p
- hsa-miR-362-3p
- hsa-miR-3941
- hsa-miR-4724-5p
- hsa-miR-514a-3p
- hsa-miR-514b-3p
- hsa-miR-548m
- hsa-miR-603
- hsa-miR-6500-3p
- hsa-miR-675-5p
- hsa-miR-8485
